Gene list: Effects of Nitric Oxide(Homo sapiens)
Species: Homo sapiens
Database: Harmonizome dataset WikiPathways Pathways 2014
Link: http://www.wikipathways.org/instance/WP1995_r69910
Set type: pathway

Genes (9):
AOX1, HBA1, HBA2, MB, MT-CO1, NOS1, NOS2, NOS3, XDH
